Fetal cystic hygroma
Homo sapiens, Human Phenotype Ontology gene annotations

The presence during the prenatal period of a cystic mass with multiple septa with multiple, asymmetric, thin-walled cysts near the posterior aspect of the neck. Fetal cystic hygroma can be defined as nuchal translucency with or without septations measuring greater than 3.0 mm. Increased NT refers to a measurement above the 95th centile, and the term is used irrespective of whether the collection of fluid is septated or not, and whether it is confined to the neck or envelopes the whole fetus. After 14 weeks, increased NT usually resolves, but in some cases it evolves into nuchal edema or cystic hygromas.

Identifier: HP:0010878
Synonyms: Foetal cystic hygroma
Parent terms: is a Cystic hygroma; is a Fetal neck anomaly

Genes with this phenotype in their diseases (2):
- FLNA (filamin A): Melnick-Needles syndrome (OMIM:309350, 1/1)
- HYAL2 (hyaluronidase 2): Muggenthaler-Chowdhury-Chioza syndrome (OMIM:621063, 2/2)
